Transcription factor: ZNF286A (zinc finger protein 286A)
Species: Homo sapiens
Database: ChEA3 tissue library, prostate
Content: genes co-expressed with the factor in samples of this tissue

Co-expressed genes (300):
INTS2, ZNF184, AQR, UBE4A, SBNO1, KLHL11, ARPP19, MED1, POLR3B, CNOT1, AP5M1, REST, C21orf91, MFAP1, SOCS4, BMS1, ZFP1, ZKSCAN2, ZNF845, POLR2B, CCNT1, PALB2, ZNF749, CPSF2, WDR36,
OLA1, DCUN1D1, ZBTB33, ZNF28, TBK1, BAG5, SENP1, UTP20, ASCC3, EFL1, RPAP3, FANCM, PPP4R2, GPAM, ATMIN, ZNF805, ZNF280C, ZNF260, CMTR2, TRMT5, PRRG1, ZW10, HECTD1, DDX52, CUL5,
AHCTF1, MAPK1IP1L, EXOC5, CDC27, ACTR8, ANAPC1, WDR43, MAK16, ZNF41, CAPRIN1, NEDD1, ZNF823, PRDM4, ZNF256, NIFK, ZNF146, RNF34, TDP1, ZNF92, ZNF468, LL22NC03-80A10.6, MFAP3, HEATR1, MSANTD4, OPA1,
ZBTB6, UTP15, PAK2, CCDC43, GTF2E1, ZNF658, PTPN11, PPAT, WDR89, ZNF195, IDE, ZNF770, ASF1A, NLN, BTBD10, SELENOI, RANBP6, DDX21, MNAT1, EIF4G2, STRBP, REEP3, RDX, ADNP2, UHMK1,
DDX6, PAFAH1B2, ZBTB14, PUS3, GSK3B, NANP, PALS1, G3BP1, BLTP3B, RBM12, LARP4, PIGN, LTV1, SRP54, PMS2, ZNG1E, ZFP91, RBBP9, CTD-2331H12.8, CLTC, EPRS1, POLR3F, ZNF420, EIF2S1, SIRAL1,
SRPK1, HSPA14, COIL, ZNF134, YES1, ZNF14, NOL11, GFM2, FRS2, MTNAP1, PSMD1, RBBP5, SMARCE1, CSTF3, PARG, CTDSPL2, ASB7, EIF4EBP2, MMP16, CSNK2A1, AGGF1, FASTKD5, PRPF18, PTER, CCT8,
PRELID3B, PPA1, OTUB2, CAND1, ZNF232, TRMT10C, OBI1, MRPS31, PHF6, POGK, SET, XRN2, RARS1, AAGAB, ZNF830, SLC9A6, API5, AP1G1, HBS1L, GDI2, CPSF3, ZNF57, MIER3, SF3B3, FAF2,
BCCIP, ZNF271P, ZNF17, SLC30A6, ZNF625-ZNF20, MEX3C, MPHOSPH6, SAXO6, DDX50, MIS12, GRPEL2, NIP7, KIF2A, BBS7, CCT2, BROX, PSMD12, TRIM37, HTATSF1, WDHD1, ANKEF1, TFRC, ARK2N, NOL10, ZNF569,
GTF2A1, ZNF627, SUCLA2, NKRF, CEP20, BAG4, TRUB1, SLC38A1, STYX, CCDC47, NUDT21, MYO5A, KIAA1586, RCOR1, RMND5A, SPTLC2, SLC39A9, ZNF484, SIRT1, PSMC1, PANX1, KIFBP, ZNF143, TIPRL, IREB2,
VPS35, RP11-313J2.1, NSF, TIPIN, ZNF287, SHOC2, BARD1, BTBD1, UBE3A, CBFB, GTF2H1, TOMM70, AFG2B, ANKRD40, ALKBH8, INTS13, LIG4, DCUN1D4, CBX1, ADGRG6, SUPT16H, ZNF883, ZSCAN32, NUFIP1, GUF1,
SNW1, BBS10, CDC40, PGM2, GTF2H2C, THUMPD3, ZNF281, CKAP5, NARS1, KLHL8, MTFR1, KIAA0586, SMARCAD1, ECD, KBTBD3, DDX10, PAPOLA, RNF6, ZNF658B, CISD1, WDR75, ATL3, ZNF304, BRCC3, VTA1,
ABCE1, STAM, ALG10, TGS1, PET117, ZNF624, PSMA4, FBXO30, MRPL19, TAF5, FRG1JP, HDAC2, SLC41A2, TXLNG, ZUP1, CEP97, BNIP2, VCF1, ZNF35, CDV3, KICS2, NUP88, G2E3, KNL1, HMGN1
